phospholipase A2 inhibitor activity
Homo sapiens, Gene Ontology annotations

Binds to and stops, prevents or reduces the activity of phospholipase A2.

Identifier: GO:0019834
Parent terms: is a phospholipase inhibitor activity
Aspect: molecular function
Evidence codes: IDA direct assay; IEA electronic annotation; ISS sequence or structural similarity

Genes annotated directly (5):
- ANXA1 (annexin A1): enables, IDA PMID:2936963; IDA PMID:3013422; IEA
- ANXA2 (annexin A2): enables, IDA PMID:3013422; IEA
- ANXA2P2 (annexin A2 pseudogene 2): enables, IEA
- ANXA8 (annexin A8): enables, IDA PMID:2530088
- PLA2R1 (phospholipase A2 receptor 1): enables, ISS
